Organism: Rattus norvegicus
Source: Rat Genome Database disease ontology annotations
Evidence codes: ISO sequence orthology

Genes annotated directly (1):
- Rps19 (ribosomal protein S19): ISO from OMIM; ISO from ClinVar PMID:10590074

Disease: Diamond-Blackfan anemia 1
A Diamond-Blackfan anemia that has material basis in heterozygous mutation in the RPS19 gene on chromosome 19q13.2.
Identifier: DOID:0111895
Synonyms: DBA1; RPS19-related Diamond-Blackfan anemia
Parent terms: is a autosomal dominant disease; is a Diamond-Blackfan anemia
